# histone H3K9 demethylase activity

Organism: Mus musculus
Source: Gene Ontology annotations
Aspect: molecular function
Evidence codes: IBA biological aspect of ancestor; IDA direct assay; IEA electronic annotation; IMP mutant phenotype; ISO sequence orthology; ISS sequence or structural similarity; TAS traceable author statement

Catalysis of the removal of a methyl group from a modified lysine residue at position 9 of the histone H3 protein.

Genes annotated directly (12):
- Hr (Hr, lysine demethylase and nuclear receptor corepressor): enables, IEA; IBA
- Jmjd1c (jumonji domain containing 1C): enables, IEA; IBA; ISO
- Kdm1a (lysine (K)-specific demethylase 1A): enables, ISS; IEA; ISO
- Kdm3a (lysine (K)-specific demethylase 3A): enables, IMP PMID:17938240; IMP (occurs in spermatid) PMID:17943087; IDA PMID:17991879; IMP PMID:17991879; 3 more
- Kdm3b (KDM3B lysine (K)-specific demethylase 3B): enables, IEA; IBA
- Kdm4a (lysine (K)-specific demethylase 4A): enables, IDA PMID:16738407; IBA; IEA
- Kdm4b (lysine (K)-specific demethylase 4B): enables, IDA PMID:16738407; IMP PMID:16738407; IBA; IEA; 1 more
- Kdm4c (lysine (K)-specific demethylase 4C): enables, IDA PMID:16738407; IMP PMID:17938240; ISS; IBA; 2 more
- Kdm4d (lysine (K)-specific demethylase 4D): enables, IDA PMID:16738407; IMP PMID:21293030; IMP PMID:24550317; IBA; 2 more
- Kdm7a (lysine (K)-specific demethylase 7A): enables, IMP PMID:20194436; IBA; IEA; ISO
- Phf2 (PHD finger protein 2): enables, TAS PMID:20129925; ISS; IBA; IEA; 1 more
- Phf8 (PHD finger protein 8): enables, IBA; IEA; ISO

Identifier: GO:0032454
Synonyms: histone demethylase activity (H3-K9 specific); histone H3-K49 demethylase activity; histone H3-methyl-lysine-9 demethylase activity
Parent terms: is a histone H3 demethylase activity
Child terms with annotated genes: histone H3K9me/H3K9me2 demethylase activity (6); histone H3K9me2/H3K9me3 demethylase activity (5)
